# pololike

Organism: Homo sapiens
Source: Harmonizome dataset GeneRIF Biological Term Annotations
Set type: biological term
Association: gene-biological term associations from literature-supported statements describing functions of genes
Measurement: association by literature curation

Genes (62):
- ABCB1 (ATP binding cassette subfamily B member 1)
- ABCG2 (ATP binding cassette subfamily G member 2 (JR blood group))
- ATM (ATM serine/threonine kinase)
- AURKA (aurora kinase A)
- AURKB (aurora kinase B)
- BIRC5 (baculoviral IAP repeat containing 5)
- BORA (BORA aurora kinase A activator)
- BRCA1 (BRCA1 DNA repair associated)
- CASP8 (caspase 8)
- CCNB1 (cyclin B1)
- CDC20 (cell division cycle 20)
- CDC5L (cell division cycle 5 like)
- CDC6 (cell division cycle 6)
- CDH1 (cadherin 1)
- CDK1 (cyclin dependent kinase 1)
- CDKN1A (cyclin dependent kinase inhibitor 1A)
- CENPQ (centromere protein Q)
- CENPU (centromere protein U)
- CEP170 (centrosomal protein 170)
- CEP20 (centrosomal protein 20)
- CHEK1 (checkpoint kinase 1)
- CHEK2 (checkpoint kinase 2)
- CHFR (checkpoint with forkhead and ring finger domains)
- CLIP1 (CAP-Gly domain containing linker protein 1)
- CSNK2A1 (casein kinase 2 alpha 1)
- DBF4 (DBF4-CDC7 kinase regulatory subunit)
- DCTN1 (dynactin subunit 1)
- DCTN6 (dynactin subunit 6)
- FADD (Fas associated via death domain)
- FANCM (FA complementation group M)
- FERMT1 (FERM domain containing kindlin 1)
- IFNB1 (interferon beta 1)
- IKBKG (inhibitor of nuclear factor kappa B kinase regulatory subunit gamma)
- KIF11 (kinesin family member 11)
- KIF2B (kinesin family member 2B)
- MAP2K4 (mitogen-activated protein kinase kinase 4)
- MAP3K8 (mitogen-activated protein kinase kinase kinase 8)
- MAVS (mitochondrial antiviral signaling protein)
- MPLKIP (M-phase specific PLK1 interacting protein)
- NPM1 (nucleophosmin 1)
- PINX1 (PIN2 (TERF1) interacting telomerase inhibitor 1)
- PKMYT1 (protein kinase, membrane associated tyrosine/threonine 1)
- PLK1 (polo like kinase 1)
- PLK2 (polo like kinase 2)
- PLK3 (polo like kinase 3)
- PLK4 (polo like kinase 4)
- PLK5 (polo like kinase 5 (inactive))
- POLR2A (RNA polymerase II subunit A)
- PRKAA1 (protein kinase AMP-activated catalytic subunit alpha 1)
- PRKDC (protein kinase, DNA-activated, catalytic subunit)
- PTGS2 (prostaglandin-endoperoxide synthase 2)
- RHOA (ras homolog family member A)
- SASS6 (SAS-6 centriolar assembly protein)
- SFN (stratifin)
- SNCA (synuclein alpha)
- SRI (sorcin)
- STK10 (serine/threonine kinase 10)
- TOP2A (DNA topoisomerase II alpha)
- TOPORS (TOP1 binding arginine/serine rich protein, E3 ubiquitin ligase)
- TP53 (tumor protein p53)
- TSC1 (TSC complex subunit 1)
- WEE1 (WEE1 G2 checkpoint kinase)
